Organism: Homo sapiens
Source: miEAA, miRPathDB GO Cellular component mature

microRNAs (5):
hsa-miR-331-3p hsa-miR-186-5p hsa-miR-92a-3p hsa-miR-100-5p hsa-miR-324-5p

microRNA set: proteasome complex
